# low-density lipoprotein particle

Organism: Gallus gallus
Source: Gene Ontology annotations
Aspect: cellular component
Evidence codes: IBA biological aspect of ancestor; IEA electronic annotation

A lipoprotein particle, rich in cholesterol esters and low in triglycerides that is typically composed of APOB100 and APOE and has a density of 1.02-1.06 g/ml and a diameter of between 20-25 nm. LDL particles are formed from VLDL particles (via IDL) by the loss of triglyceride and gain of cholesterol ester. They transport endogenous cholesterol (and to some extent triglycerides) from peripheral tissues back to the liver.

Genes annotated directly (4):
- PLA2G7 (phospholipase A2 group VII): part of, IEA
- APOA1 (apolipoprotein AI): part of, IBA
- APOA4 (apolipoprotein A4): part of, IBA
- APOB (apolipoprotein B): part of, IBA; IEA

Identifier: GO:0034362
Synonyms: LDL complex; LDL particle; low-density lipoprotein complex
Parent terms: is a plasma lipoprotein particle
